# Chromosome 3 monosomy 3p

Organism: Homo sapiens
Source: Enrichr library Rare Diseases AutoRIF ARCHS4 Predictions
Set type: genes associated with a disease
Resource: https://amp.pharm.mssm.edu/geneshot/

Genes (200):
ABR, ACAP3, ACVR1B, ADCY6, ADD1, ADGRB2, AFF4, AGAP1, AGAP3, AGPAT3, AKT1, ANK2, AP2A2, APP, ARHGAP21, ARHGAP31, ARHGAP35, ARHGEF10L, ARHGEF11, ARHGEF17, ARL8A, ATN1, ATP2A2, ATP9A, ATRN,
ATXN7L3, BCL2L2, BLTP2, BMPR2, C1QC, CAMSAP2, CD81, CDC42BPB, CELSR2, CEP170B, CHD3, CHMP4B, CIC, CLCN7, CLIP2, CLSTN3, CSF1R, CTIF, CTSB, CTSD, CTSZ, CUEDC1, CYFIP1, DAB2IP, DAGLA,
DCHS1, DDX17, DENND5A, DLG4, DNAJB2, DNAJC5, DOCK3, DOCK4, DVL3, DYNC1H1, DYNLL2, EMILIN2, EPB41L3, FAM168A, FAM168B, FAM20C, FBXL19, FMNL2, FPR3, GAA, GABBR1, GAS7, GDI1, GNB1, GNS,
GPR107, GRAMD4, GRINA, GSN, GTF2I, HECTD4, HIPK2, HNRNPUL2, HTT, HUWE1, KCNC3, KCTD12, KDM5C, KIAA0930, KIF1B, LAMB2, LAMP1, LENG8, LHFPL2, LRP1, MACF1, MADD, MAN2B1, MAP4, MAP7D1,
MAPK8IP3, MAPKAPK2, MEGF8, MINK1, MLLT6, MPRIP, MRAS, MTCL2, MYO5A, MYO9B, NACC2, NCOR2, NCS1, NDFIP1, NDST1, NFE2L1, NISCH, NUMA1, OLFML2B, PACS2, PAFAH1B1, PDXK, PFKFB3, PHF2, PHLDB1,
PI4KA, PIP5K1C, PKD1, PLCG1, PLD3, PLEKHM2, PLXNB2, PLXND1, PNPLA6, PPP1R12C, PPP3R1, PRR12, PRRC2B, PSAP, PTPRS, QKI, RAB5B, RABGAP1, RALGDS, RAPGEF1, RASSF4, RERE, RGL1, SBF1, SCARB2,
SEC16A, SECISBP2L, SELENON, SGSM2, SH3PXD2B, SIN3B, SIRPA, SKI, SLAMF8, SLC15A3, SORT1, SPAG9, SPTAN1, SPTBN1, SPTBN2, SRC, SREBF2, SRRM2, STAB1, SUPT6H, TAOK2, TBC1D9, TBC1D9B, TEF, TESK1,
TMEM127, TMEM63B, TNPO2, TNS1, TOM1L2, TPCN1, TRIO, TRRAP, TSPAN9, TTYH3, USF2, VASH1, VPS13D, VSIG4, WDFY3, WNK1, YWHAG, ZBTB4, ZC3H7B, ZMIZ1, ZMIZ2, ZNF358, ZNF664, ZNF704, ZSWIM8
